GO term: pyruvate dehydrogenase complex
Species: Escherichia coli K-12
Database: Gene Ontology annotations
Description: A multi-enzyme complex that catalyzes the oxidative decarboxylation of pyruvate to form acetyl-CoA. The complex comprises multiple copies of three enzymes referred to as E1, E2 and E3: pyruvate dehydrogenase (E1, which may be a homodimer or a heterotetramer of two alpha and two beta subunits, depending on species), dihydrolipoamide S-acetyltransferase (E2), and dihydrolipoamide dehydrogenase (E3). Additional proteins may also be present.
Identifier: GO:0045254
Synonyms: pyruvate dehydrogenase complex (lipoamide)
Parent terms: is a alpha-ketoacid dehydrogenase complex; is a acetyltransferase complex
Aspect: cellular component
Evidence codes: IBA biological aspect of ancestor; IDA direct assay; IEA electronic annotation; IGI genetic interaction; NAS non-traceable author statement

Genes annotated directly (3):
- aceE (pyruvate dehydrogenase E1 component): part of, NAS PMID:3903169
- aceF (pyruvate dehydrogenase E2 subunit): part of, IGI with EcoliWiki:acE, lpd PMID:327021; IDA PMID:329143; IDA PMID:3903169; NAS PMID:3903169; 2 more
- lpd (lipoamide dehydrogenase): part of, NAS PMID:3903169
